Gene list: LINC02156
Species: Homo sapiens
Database: Enrichr library lncHUB lncRNA Co-Expression
Set type: genes whose expression correlates most with the named gene across public RNA-seq samples
Resource: https://amp.pharm.mssm.edu/lnchub/

Genes (100):
SPMIP7, CD27, MAP4K1, CD22, BORCS8-MEF2B, LYL1, CORO1A, BIK, PRPSAP2, CD79B, CD19, FCRL3, CD83, COMMD1, CORO1B, SP140, TNFRSF13C, LMO2, SHLD1, GCHFR, DTX1, PUS10, POU2AF1, PTTG2, ERFL,
FAM170B, ZC3H12D, HMHB1, TLR10, LY86, RHOH, NLRP11, ARHGAP25, HLA-DOB, CD79A, TLR9, SH2B2, SHISA8, BATF, SERPINA9, TFEB, NCF1, PAX5, KLHL6, IZUMO4, BLK, GRAP, CD48, C8orf89, CD80,
CD72, MS4A1, SLC6A16, DNAJC5B, PLA2G2D, BCL2A1, PTPRCAP, IRF8, WAS, POU2F2, POLD4, SEPTIN1, ST20, FCRL5, GPR18, SASH3, SPINT4, TSLIG1, MEF2B, BLID, NLRP4, LIMD2, GCSAM, TIPE2, TRIM42,
IL4, BFSP2, IL21R, LTA, PCED1B, RASL11A, STAG3, CAMP, KBTBD8, CNR2, GRHPR, SPATC1, ELL3, GNGT2, TNFRSF17, SHISAL2A, EBI3, HCLS1, NFKBIE, ESR2, HCST, ICAM3, DNAJC17, VPREB3, RGS13
